Organism: Homo sapiens
Source: Human Reference Atlas ASCT+B tables
Organ: kidney
References: PMID:31249312, PMCID:PMC6597610; https://doi.org/10.1038/s41467-019-10861-2; https://doi.org/10.1126/science.aat1699

Gene markers (4):
- CALCA (calcitonin related polypeptide alpha)
- KIT (KIT proto-oncogene, receptor tyrosine kinase)
- SLC26A7 (solute carrier family 26 member 7)
- SLC4A1 (solute carrier family 4 member 1 (Diego blood group))

Cell type: Outer Medullary Collecting Duct Intercalated Cell Type A, kidney
Located in: Collecting Duct (Medulla)
